Compound: CHEMBL244946
Species: Homo sapiens
Database: Probes & Drugs

Targets (10):
- DRD3 (dopamine receptor D3): biochemical pActivity 8.8; cellular pActivity 8.8
- KCNH2 (potassium voltage-gated channel subfamily H member 2): biochemical pActivity 5.7; cellular pActivity 5.7
- CHRM3 (cholinergic receptor muscarinic 3): biochemical pActivity 5.5
- HRH1 (histamine receptor H1): biochemical pActivity 6.1
- CHRM2 (cholinergic receptor muscarinic 2): biochemical pActivity 6.5
- CHRM4 (cholinergic receptor muscarinic 4): biochemical pActivity 6.8
- CHRM1 (cholinergic receptor muscarinic 1): biochemical pActivity 5.8
- CHRM5 (cholinergic receptor muscarinic 5): biochemical pActivity 6.2
- HTR1D (5-hydroxytryptamine receptor 1D): biochemical pActivity 6.7
- DRD2 (dopamine receptor D2): biochemical pActivity 6.5; cellular pActivity 6.5
